GO term: 1-phosphatidylinositol binding
Species: Caenorhabditis elegans
Database: Gene Ontology annotations
Description: Binding to a phosphatidylinositol, a glycophospholipid with its sn-glycerol 3-phosphate residue is esterified to the 1-hydroxyl group of 1D-myo-inositol.
Identifier: GO:0005545
Parent terms: is a phospholipid binding
Aspect: molecular function
Evidence codes: IBA biological aspect of ancestor; IDA direct assay; IEA electronic annotation; ISS sequence or structural similarity

Genes annotated directly (5):
- eea-1 (FYVE-type domain-containing protein): enables, IBA
- F22G12.4 (ANK_REP_REGION domain-containing protein;FYVE-type domain-containing protein): enables, ISS PMID:16873553
- nex-2 (Annexin): enables, IDA PMID:17169974
- nex-3 (Annexin): enables, IDA PMID:17169974
- unc-11 (Phosphatidylinositol-binding clathrin assembly protein unc-11): enables, IEA; ISS; IBA
